Organism: Aspergillus nidulans FGSC A4
Source: Gene Ontology annotations
Aspect: cellular component
Evidence codes: IBA biological aspect of ancestor; IEA electronic annotation

Genes annotated directly (2):
- AN1361: part of, IBA
- mipA: part of, IEA

Genes annotated directly: part of, IBA; IEA (5):
ANIA_01005, ANIA_02176, ANIA_04867, ANIA_05873, ANIA_08120

GO term: gamma-tubulin complex
A multiprotein complex composed of gamma-tubulin and other non-tubulin proteins. Gamma-tubulin complexes are localized to microtubule organizing centers, and play an important role in the nucleation of microtubules. The number and complexity of non-tubulin proteins associated with these complexes varies between species.
Identifier: GO:0000930
Parent terms: is a protein-containing complex; part of microtubule organizing center
Child terms with annotated genes: gamma-tubulin ring complex (4); gamma-tubulin small complex (3)
